Organism: Homo sapiens
Source: HGNC gene groups

Members (4):
CNPY1, CNPY2, CNPY3, CNPY4

Gene group: Canopy FGF signaling regulators (CNPY)
References: PMID:31050855.
Identifier: HGNC group 2320
